Organism: Homo sapiens
Source: Harmonizome dataset GO Biological Process Annotations 2025
Set type: biological process
Association: gene-biological process associations from curated gene annotations
Measurement: association by literature curation

Genes (10):
NFE2L1, MSX1, RPTOR, SERPINE1, DSPP, BMP4, LEF1, BMP2, IPO7, CEBPB

Gene set: regulation of odontoblast differentiation
Link: http://amigo.geneontology.org/amigo/term/GO:1901329
